# Plasma lipoprotein remodeling

Organism: Rattus norvegicus
Source: Reactome, Enrichment Map gene sets
Note: members projected from human orthologs

Genes (26):
Abcg1, Alb, Angptl3, Angptl4, Angptl8, Apoa1, Apoa2, Apoa4, Apoa5, Apob, Apoc2, Apoc3, Apoe, Furin, Gpihbp1, Lcat, Lipc, Lipg, Lmf1, Lmf2, Lpl, Mttp, P4hb, Pcsk5, Pcsk6,
Pltp

Identifier: 10184781
